# Hypernatremia

Organism: Rattus norvegicus
Source: Rat Genome Database disease ontology annotations
Evidence codes: ISO sequence orthology

Excessive amount of sodium in the blood. (Dorland, 27th ed)

Genes annotated directly (7):
- Kat6b (lysine acetyltransferase 6B): ISO from ClinVar PMID:22265014
- Pomc (proopiomelanocortin): ISO from CTD PMID:10100081
- Grin2b (glutamate ionotropic receptor NMDA type subunit 2B): ISO from ClinVar PMID:23020937
- Slc5a1 (solute carrier family 5 member 1): ISO from ClinVar PMID:25741868
- Zic2 (Zic family zinc finger 2): ISO from ClinVar PMID:22859937
- Ca5a (carbonic anhydrase 5A): ISO from ClinVar PMID:25741868
- Magel2 (MAGE family member L2): ISO from ClinVar PMID:25473036

Identifier: DOID:9005253
Synonyms: Hypernatremias
Parent terms: is a Water-Electrolyte Imbalance
